microRNA set: caveolar macromolecular signaling complex (GO:0002095)
Species: Rattus norvegicus
Database: miEAA, GO Annotations indirect mature

microRNAs (3):
- rno-miR-29c-3p
- rno-miR-29a-3p
- rno-miR-29b-3p
